Organism: Bos taurus
Source: Gene Ontology annotations
Aspect: molecular function
Evidence codes: IBA biological aspect of ancestor; IEA electronic annotation; IMP mutant phenotype; ISS sequence or structural similarity; TAS traceable author statement

Genes annotated directly (8):
- CNGA1 (cyclic nucleotide gated channel subunit alpha 1): enables, IMP PMID:24164424; ISS; IBA; IEA
- CNGA2 (cyclic nucleotide gated channel subunit alpha 2): enables, IBA
- CNGA3 (cyclic nucleotide gated channel subunit alpha 3): enables, IBA
- CNGA4 (cyclic nucleotide gated channel subunit alpha 4): enables, IBA
- CNGB1 (cyclic nucleotide gated channel subunit beta 1): enables, IEA; ISS; IBA
- PDE11A (phosphodiesterase 11A): enables, ISS; IEA
- PDE2A (phosphodiesterase 2A): enables, TAS PMID:1654333; ISS
- PDE5A (phosphodiesterase 5A): enables, ISS

Genes annotated directly: enables, IEA (4):
- A0AAF6ZA83
- PDE6H (phosphodiesterase 6H)
- PDE6G (phosphodiesterase 6G)
- CNGB3 (cyclic nucleotide gated channel subunit beta 3)

GO term: cGMP binding
Binding to cGMP, the nucleotide cyclic GMP (guanosine 3',5'-cyclophosphate).
Identifier: GO:0030553
Synonyms: 3',5' cGMP binding; 3',5'-cGMP binding; cyclic GMP binding
Parent terms: is a cyclic nucleotide binding; is a guanyl ribonucleotide binding; is a anion binding
